# gnathal ganglion

Organism: Drosophila melanogaster
Source: Alliance of Genome Resources curated wild-type expression

Region of the central nervous system consisting of the neuromeres of the three gnathal segments; mandibular, maxillary and labial (Ito et al., 2014; Hartenstein et al., 2018). It is located beneath the esophagus (Ito et al., 2014; Hartenstein et al., 2018). In the early larva, the three segmental neuromeres can be clearly identified, but they become fused during development and their segmental organization is obscured in the adult (Hartenstein et al., 2018).

Genes expressed here (61):
- 14-3-3zeta (14-3-3zeta): (adult stage, RNA in situ) PMID:8938125
- Ac3 (Adenylate cyclase 3): (adult stage, immunohistochemistry) PMID:10656970
- Act5C (Actin 5C): (embryonic stage, transcript expression) PMID:1694472
- Alk (Anaplastic lymphoma kinase): (adult stage, immunohistochemistry) PMID:21949657; (adult stage, in situ reporter) PMID:21949657
- Appl (beta amyloid protein precursor-like): (adult stage, RNA in situ) PMID:2127912; (pupal stage, transcript expression) PMID:2127912; 2 more
- ben (bendless): (adult stage, RNA in situ) PMID:8394720; (third instar larval stage, RNA in situ) PMID:8394720; 1 more
- bnb (bangles and beads): (embryonic stage, transcript expression) PMID:2693037
- Calr (Calreticulin): (pharate adult stage P8, RNA in situ) PMID:14508319
- ChAT (Choline acetyltransferase): (adult stage, in situ reporter) PMID:8586966
- Ddc (Dopa decarboxylase): (prepupal stage P4(i), immunohistochemistry) PMID:20107057; (adult stage, in situ reporter) PMID:20107057
- dnc (dunce): (adult stage, immunohistochemistry) PMID:1848082; (adult stage, protein expression) PMID:1848082
- dsx (doublesex): (P-stage, immunohistochemistry) PMID:12745633
- ems (empty spiracles): (embryonic stage 14, RNA in situ) PMID:1376248
- Fkbp12 (FK506-binding protein 12kD): (embryonic stage 17, immunohistochemistry) PMID:30637096
- fru (fruitless): (adult stage, immunohistochemistry) PMID:19679073; (adult stage, in situ reporter) PMID:19679073
- Fur1 (Furin 1): (adult stage, RNA in situ) PMID:1545235
- Galphai (G protein alpha subunit i): (larval stage, immunohistochemistry) PMID:1782864
- Ggamma1 (G protein gamma subunit 1): (adult stage, RNA in situ) PMID:7958961
- Gr22c (Gustatory receptor 22c): (adult stage, in situ reporter) PMID:15210117; (adult stage, in situ reporter) PMID:11516643
- Gr22e (Gustatory receptor 22e): (adult stage, in situ reporter) PMID:11516643
- Gr28a (Gustatory receptor 28a): (adult stage, in situ reporter) PMID:18067151
- Gr28b (Gustatory receptor 28b): (adult stage, in situ reporter) PMID:11516643; (adult stage, in situ reporter) PMID:18067151
- Gr2a (Gustatory receptor 2a): (adult stage, in situ reporter) PMID:15210117
- Gr32a (Gustatory receptor 32a): (adult stage, in situ reporter) PMID:15210117; (larval stage, in situ reporter) PMID:11257221
- Gr47a (Gustatory receptor 47a): (adult stage, in situ reporter) PMID:15210117
- Gr59b (Gustatory receptor 59b): (adult stage, in situ reporter) PMID:15210117
- Gr5a (Gustatory receptor 5a): (adult stage, in situ reporter) PMID:15210117
- Gr66a (Gustatory receptor 66a): (larval stage, in situ reporter) PMID:11257221; (adult stage, in situ reporter) PMID:15210117; 1 more
- Hasp (Hig-anchoring scaffold protein): (pharate adult stage P9, immunohistochemistry) PMID:26758847; (pupal stage P6, immunohistochemistry) PMID:26758847; 2 more
- hig (hikaru genki): (pupal stage P7, immunohistochemistry) PMID:26758847; (pupal stage P6, immunohistochemistry) PMID:26758847; 2 more
- ITP (Ion transport peptide): (early third instar larval stage, immunohistochemistry) PMID:18418898; (third instar larval stage, immunohistochemistry) PMID:18418898; 12 more
- l(3)mbt (lethal (3) malignant brain tumor): (first instar larval stage, RNA in situ) PMID:8555106; (embryonic stage 17, RNA in situ) PMID:8555106; 2 more
- Lk (Leucokinin): (adult stage, in situ reporter) PMID:19941006; (adult stage, immunohistochemistry) PMID:19941006
- mam (mastermind): (embryonic stage 14, immunohistochemistry) PMID:8725234; (embryonic stage 15, immunohistochemistry) PMID:8725234
- nAChRalpha2 (nicotinic Acetylcholine Receptor alpha2): (embryonic stage, RNA in situ) PMID:1697262
- nAChRalpha6 (nicotinic Acetylcholine Receptor alpha6): (pharate adult stage P8, immunohistochemistry) PMID:26758847; (pupal stage P7, immunohistochemistry) PMID:26758847; 2 more
- nAChRbeta1 (nicotinic Acetylcholine Receptor beta1): (embryonic stage 13, transcript expression) PMID:2624744; (embryonic stage 14, transcript expression) PMID:2624744; 3 more
- Nf1 (Neurofibromin 1): (adult stage, immunohistochemistry) PMID:21949657
- pb (proboscipedia): (embryonic stage, immunohistochemistry) PMID:2850265
- Pc (Polycomb): (embryonic stage, immunohistochemistry) PMID:8095152
- pros (prospero): (adult stage, in situ reporter) PMID:9592110
- qsm (quasimodo): (adult stage, in situ reporter) PMID:21530261
- qtc (quick-to-court): (adult stage, RNA in situ) PMID:10747058
- Ras64B (Ras oncogene at 64B): (adult stage, in situ reporter) PMID:21949657
- rut (rutabaga): (adult stage, immunohistochemistry) PMID:1382471; (adult stage, in situ reporter) PMID:1382471; 1 more
- RyR (Ryanodine receptor): (adult stage, transcript expression) PMID:1338312
- Scr (Sex combs reduced): (embryonic stage, immunohistochemistry) PMID:2565809; (embryonic stage 15, immunohistochemistry) PMID:3117618; 4 more
- sd (scalloped): (adult stage, RNA in situ) PMID:1547938; (adult stage, in situ reporter); 1 more
- Sema1a (Semaphorin 1a): (prepupal stage P4, immunohistochemistry) PMID:12436113; (prepupal stage P3, immunohistochemistry) PMID:12436113
- shi (shibire): (embryonic stage 14, RNA in situ) PMID:1478960; (embryonic stage 12, RNA in situ) PMID:1478960; 6 more
- sli (slit): (prepupal stage P1, immunohistochemistry) PMID:11943815; (pharate adult stage P10, immunohistochemistry) PMID:11943815; 17 more
- Snap25 (Synaptosomal-associated protein 25kDa): (adult stage, RNA in situ) PMID:8226991
- sNPF (short neuropeptide F precursor): (third instar larval stage, RNA in situ) PMID:15385546
- spas (spastin): (embryonic stage 16, RNA in situ) PMID:12908108; (embryonic stage 17, RNA in situ) PMID:12908108
- SPR (Sex peptide receptor): (adult stage, immunohistochemistry) PMID:18066048
- Tdc2 (Tyrosine decarboxylase 2): (adult stage, in situ reporter) PMID:20967276
- TkR99D (Tachykinin-like receptor at 99D): (adult stage, RNA in situ) PMID:1717263
- TrpA1 (Transient receptor potential cation channel A1): (adult stage, in situ reporter) PMID:21510718; (adult stage, in situ reporter) PMID:24367706
- trx (trithorax): (embryonic stage, RNA in situ) PMID:7924996
- TyrR (Tyramine receptor): (adult stage, in situ reporter) PMID:25743690
- TyrRII (Tyramine receptor II): (adult stage, in situ reporter) PMID:25743690

Further genes annotated to more specific terms (165):
2mit, 5-HT2A, alpha-Cat, anox, ap, apt, Arc1, ATPsynO, beat-Vc, BNIP3, btd, Burs, Cam, Capr, Cat, CCAP, CG1640, CG1648, CG2003, CG2162, CG42342, CG42748, CG6724, CG9338, Chchd2,
chrb, CRAT, CtsB, CtsF, dally, Dfd, Dh31, dlg1, Dop1R1, DopEcR, drl, e, Eaat2, Ets96B, ey, Fas3, fax, Fim, for, fuss, fz2, GABA-B-R1, GABA-B-R2, GABA-B-R3, gb,
Gfrl, GluRIA, Gr10a, Gr21a, Gr22a, Gr22b, Gr22d, Gr23a, Gr33a, Gr36b, Gr36c, Gr39a, Gr39b, Gr43a, Gr47b, Gr57a, Gr58b, Gr59a, Gr59c, Gr59d, Gr59e, Gr59f, Gr63a, Gr64e, Gr68a,
Gr77a, Gr93a, Gr93b, Gr93c, Gr93d, Gr94a, Gr97a, Gr9a, Gs2, Gsc, HisCl1, HisRS, Hrb98DE, hth, Hug, IA-2, Ilp2, Ilp7, Ir60c, Ir76b, Ir7a, jus, kis, Klp54D, larp,
Lasp, Lgr3, lilli, Lkr, Lsd-2, Mef2, mGluR, Mip, Mocs1, Mondo, mRpS9, nab, NaCP60E, nemy, Nep2, Nlp, nompC, nonA, NPFR, Npl4, nrv1, nrv2, Nrx-IV, Paics, path,
Pdcd4, Pde11, Pdfr, PICK1, Poxn, ppk, ppk23, ppk29, prt, Pss, Pxn, RhoGAP18B, sca, Sec61alpha, SerT, shot, SLC5A11, slgA, smash, sNPF-R, srl, ss, Sxl, Sytbeta, Tab2,
tank, tap, Tbh, TfAP-2, Tis11, Tk, TkR86C, Tm1, trpl, Ubx, VGAT, VGlut, Vha16-1, vvl, zfh1

Identifier: FBbt:00004013
Synonyms: GNG; SEG; SOG; subesophageal ganglion; suboesophageal ganglion
Parent terms: is a ganglion; part of subesophageal zone
Child terms with annotated genes: adult gnathal ganglion (126); larval gnathal ganglion (68)
